Organism: Homo sapiens
Source: Enrichr library Jensen COMPARTMENTS
Set type: proteins located in a subcellular compartment
Resource: http://compartments.jensenlab.org/

Genes (55):
ADORA1, ANK1, ANK3, APBB1, APP, BIN1, CAMK2D, CCK, CNTN2, CNTNAP1, CNTNAP2, CRH, CRHBP, DAG1, DAGLA, DLG1, DLG2, DLG4, DNM1, EPB41L3, ERMN, KCNA1, KCNA2, KCNAB1, KCNAB2,
KCNC2, KCNH1, KCNJ11, KCNQ2, KCNQ3, KIF13B, MAG, MAPK8IP3, MBP, MYO1D, MYOC, NCMAP, NFASC, NRCAM, NRG1, PARD3, ROBO2, SCN1B, SCN2A, SCN8A, SIRT2, SLC1A2, SPOCK1, SPTBN1, SPTBN4,
TIAM1, TNFRSF1B, TUBB4A, UCN, UCN3

Set: Main axon
